# nuclear localization sequence binding (GO:0008139)

Organism: Caenorhabditis elegans
Source: WormEnrichr library GO Molecular Function GeneRIF
Set type: genes linked to the term through PubMed papers that mention both

Genes (32):
baf-1, cul-3, daf-12, daf-16, dhrs-4, dhs-13, dpy-26, dpy-27, dpy-28, dpy-30, eor-1, eor-2, exc-7, figl-1, glr-1, ham-1, his-24, hpl-1, hpl-2, ifet-1, kel-8, lin-13, lmn-1, mec-8, peb-1,
pqm-1, smcl-1, snpc-4, sop-2, sor-1, txdc-9, yap-1
